# NF1 (neurofibromin 1)

Organism: Homo sapiens
Source: RegNetwork

Targets (14):
- AFP (alpha fetoprotein)
- DDB1 (damage specific DNA binding protein 1)
- DDB2 (damage specific DNA binding protein 2)
- FOS (Fos proto-oncogene, AP-1 transcription factor subunit)
- GNRH1 (gonadotropin releasing hormone 1)
- HSD11B2 (hydroxysteroid 11-beta dehydrogenase 2)
- MBP (myelin basic protein)
- MSH2 (mutS homolog 2)
- MYC (MYC proto-oncogene, bHLH transcription factor)
- PLAT (plasminogen activator, tissue type)
- PPP2R2D (protein phosphatase 2 regulatory subunit Bdelta)
- SFTPB (surfactant protein B)
- SP3 (Sp3 transcription factor)
- TP53 (tumor protein p53)
